Organism: Drosophila melanogaster
Source: TransmiR v3, ChIP-seq

Level 1: binding at a predicted promoter (68):
dme-mir-190, dme-mir-9a, dme-mir-263a, dme-mir-972, dme-mir-3645, dme-mir-iab-8, dme-mir-4946, dme-mir-193, dme-mir-1015, dme-mir-970, dme-mir-4943, dme-mir-12, dme-mir-974, dme-mir-4975, dme-mir-4944, dme-mir-282, dme-mir-2489, dme-mir-4953, dme-mir-4956, dme-mir-2493, dme-mir-92a, dme-mir-4968, dme-mir-4962, dme-mir-998, dme-mir-iab-4,
dme-mir-1000, dme-mir-9369, dme-mir-993, dme-mir-281-2, dme-mir-973, dme-mir-9377, dme-mir-4972, dme-mir-4987, dme-mir-4977, dme-let-7, dme-bantam, dme-mir-4978, dme-mir-125, dme-mir-1013, dme-mir-375, dme-mir-308, dme-mir-4940, dme-mir-9379, dme-mir-278, dme-mir-283, dme-mir-3644, dme-mir-4910, dme-mir-100, dme-mir-2b-1, dme-mir-9374,
dme-mir-276a, dme-mir-2501, dme-mir-9388, dme-mir-33, dme-mir-14, dme-mir-8, dme-mir-4912, dme-mir-4967, dme-mir-1, dme-mir-10404, dme-mir-304, dme-mir-92b, dme-mir-10, dme-mir-281-1, dme-mir-1005, dme-mir-11, dme-mir-276b, dme-mir-184

Transcription factor: HDAC4 (Histone deacetylase 4)
